auxotrophy (guanine)
Saccharomyces cerevisiae S288C, Saccharomyces Genome Database phenotype annotations

Parent terms: is a auxotrophy

Genes whose perturbation gives this phenotype (1):
- GUA1 (GMP synthase (glutamine-hydrolyzing)): null, classical genetics PMID:8112582
